Schizophrenia susceptibility
Homo sapiens, miEAA, MNDR precursor

microRNAs (17):
hsa-mir-106b, hsa-mir-7-1, hsa-mir-30a, hsa-mir-30b, hsa-mir-92a-1, hsa-mir-30d, hsa-mir-9-1, hsa-mir-30e, hsa-mir-26b, hsa-mir-29c, hsa-mir-212, hsa-mir-181b-2, hsa-mir-29a, hsa-mir-195, hsa-mir-24-1, hsa-mir-29b-1, hsa-mir-20b
